TG(16:0/18:2(9Z,12Z)/18:3(9Z,12Z,15Z))
Homo sapiens, Harmonizome dataset HMDB Metabolites of Enzymes

Link: http://www.hmdb.ca/metabolites/HMDB44270
Set type: metabolite
Association: protein-metabolite associations by manual literature curation
Measurement: association by literature curation

Genes (34):
- SLC27A1 (solute carrier family 27 member 1)
- LIPE (lipase E, hormone sensitive type)
- CETP (cholesteryl ester transfer protein)
- MOGAT2 (monoacylglycerol O-acyltransferase 2)
- APOC3 (apolipoprotein C3)
- MOGAT1 (monoacylglycerol O-acyltransferase 1)
- LIPG (lipase G, endothelial type)
- CPT2 (carnitine palmitoyltransferase 2)
- PNLIP (pancreatic lipase)
- APOE (apolipoprotein E)
- DGAT1 (diacylglycerol O-acyltransferase 1)
- PNPLA3 (patatin like domain 3, 1-acylglycerol-3-phosphate O-acyltransferase)
- CPT1A (carnitine palmitoyltransferase 1A)
- MOGAT3 (monoacylglycerol O-acyltransferase 3)
- CPT1B (carnitine palmitoyltransferase 1B)
- MGLL (monoglyceride lipase)
- DGAT2 (diacylglycerol O-acyltransferase 2)
- PNPLA4 (patatin like domain 4, phospholipase and triacylglycerol lipase)
- CEL (carboxyl ester lipase)
- APOA4 (apolipoprotein A4)
- CD36 (CD36 molecule (CD36 blood group))
- MTTP (microsomal triglyceride transfer protein)
- LIPA (lipase A, lysosomal acid type)
- LPL (lipoprotein lipase)
- PLB1 (phospholipase B1)
- LIPF (lipase F, gastric type)
- CES1 (carboxylesterase 1)
- APOA5 (apolipoprotein A5)
- APOA1 (apolipoprotein A1)
- PNLIPRP2 (pancreatic lipase related protein 2 (gene/pseudogene))
- APOB (apolipoprotein B)
- PNLIPRP1 (pancreatic lipase related protein 1)
- P4HB (prolyl 4-hydroxylase subunit beta)
- LIPC (lipase C, hepatic type)
